Organism: Mus musculus
Source: miEAA, miRWalk GO mature

microRNAs (2):
- mmu-miR-124-3p
- mmu-miR-136-5p

microRNA set: GO0008299 isoprenoid biosynthetic process
